Organism: Rattus norvegicus
Source: Gene Ontology annotations
Aspect: molecular function
Evidence codes: IEA electronic annotation; ISO sequence orthology; ISS sequence or structural similarity

Genes annotated directly (3):
- Impa2 (inositol monophosphatase 2): enables, ISO
- Impa1 (inositol monophosphatase 1): enables, ISS; IEA; ISO
- Inpp5f (inositol polyphosphate-5-phosphatase F): enables, IEA; ISO

GO term: inositol monophosphate 4-phosphatase activity
Catalysis of the reaction:1D-myo-inositol 4-phosphate + H2O = myo-inositol + phosphate.
Identifier: GO:0052833
Parent terms: is a inositol monophosphate phosphatase activity
